Organism: Homo sapiens
Source: Harmonizome dataset TISSUES Text-mining Tissue Protein Expression Evidence Scores
Set type: tissue
Association: protein-tissue associations from automated text-mining of biomedical literature
Measurement: association by text-mining

Genes (8):
- CPAMD8 (C3 and PZP like alpha-2-macroglobulin domain containing 8)
- HMGA1 (high mobility group AT-hook 1)
- NPS (neuropeptide S)
- HMGCR (3-hydroxy-3-methylglutaryl-CoA reductase)
- OGT (O-linked N-acetylglucosamine (GlcNAc) transferase)
- COL2A1 (collagen type II alpha 1 chain)
- FGF10 (fibroblast growth factor 10)
- SOX9 (SRY-box transcription factor 9)

Set: mandibular organ
